GO term: endoplasmic reticulum lumen
Species: Schizosaccharomyces pombe
Database: Gene Ontology annotations
Description: The volume enclosed by the membranes of the endoplasmic reticulum.
Identifier: GO:0005788
Synonyms: cisternal lumen; endoplasmic reticulum cisterna; ER cisterna; ER lumen
Parent terms: is a intracellular organelle lumen; part of endoplasmic reticulum
Child terms with annotated genes: perinuclear endoplasmic reticulum lumen (1); cortical endoplasmic reticulum lumen (1)
Aspect: cellular component
Evidence codes: EXP inferred from experiment; IBA biological aspect of ancestor; IC inferred by curator; IDA direct assay; IEA electronic annotation; ISO sequence orthology; ISS sequence or structural similarity

Genes annotated directly (14):
- mel1 (melibiase): located in, EXP PMID:16823372; IEA
- SPOM_SPBC800.11 (inosine-uridine-preferring nucleoside hydrolase): located in, IEA
- yos9 (putative misfolded glycoprotein sensor Yos9): is active in, IBA
- SPOM_SPCC613.03 (calcium ion binding protein): located in, IEA
- gbs1 (glucosidase II beta subunit Gbs1): is active in, IDA PMID:19605557
- mnl1 (alpha mannosidase Mnl1): located in, IEA
- cyp4 (cyclophilin family peptidyl-prolyl cis-trans isomerase Cyp4): is active in, ISO | located in, IEA
- fit1 (CoA pyrophosphatase (FIT) family lipid storage protein): located in, ISS
- bip1 (ER heat shock protein BiP): is active in, IDA PMID:1373379; IBA | located in, ISS; IEA
- scj1 (DNAJ domain-containing protein Scj1): is active in, ISO
- lsh1 (protein Lhs1): is active in, ISO | located in, IEA
- mpd1 (thioredoxin family protein): is active in, IC
- pdi1 (protein disulfide isomerase): is active in, ISO | located in, IEA
- gpt1 (UDP-glucose--glycoprotein glucosyltransferase Gpt1): is active in, EXP PMID:27587357 | located in, IEA
